Organism: Homo sapiens
Source: miEAA, miRTarBase mature

microRNAs (1):
- hsa-miR-223-3p

microRNA set: ARTN
